Organism: Drosophila melanogaster
Source: Gene Ontology annotations
Aspect: molecular function
Evidence codes: IEA electronic annotation; IPI physical interaction

Genes annotated directly (3):
- Mov10: enables, IPI with AGO1 PMID:33693718
- Unr (Upstream of N-ras): enables, IPI with AGO1 PMID:32161113; IEA
- loqs (loquacious): enables, IPI with Dcr-1 (part of pre-miRNA processing) PMID:23063653

GO term: RISC complex binding
Binding to a RISC complex.
Identifier: GO:1905172
Synonyms: RNA-induced silencing complex binding
Parent terms: is a ribonucleoprotein complex binding
